Organism: Homo sapiens
Source: miEAA, miRBase Seed family mature

microRNAs (1):
- hsa-miR-5579-5p

microRNA set: AUGGUAC
